Organism: Mus musculus
Source: Gene Ontology annotations
Aspect: biological process
Evidence codes: IDA direct assay; IEA electronic annotation; IGI genetic interaction; IMP mutant phenotype; ISO sequence orthology; ISS sequence or structural similarity

Genes annotated directly (13):
- Actr3 (ARP3 actin-related protein 3): involved in, ISO; IEA
- Bin1 (bridging integrator 1): involved in, ISS; ISO
- Bmp2 (bone morphogenetic protein 2): acts upstream of or within, IDA PMID:10486560; IDA (positively regulates astrocyte differentiation) PMID:15882580; IGI with Id4 (positively regulates astrocyte differentiation) PMID:15882580
- Clcf1 (cardiotrophin-like cytokine factor 1): involved in, IDA PMID:12090754
- Hes1 (hes family bHLH transcription factor 1): involved in, IDA PMID:12666205
- Id2 (inhibitor of DNA binding 2): acts upstream of or within, IMP (positively regulates astrocyte differentiation) PMID:19109490
- Il1b (interleukin 1 beta): involved in, ISO
- Il6st (interleukin 6 signal transducer): acts upstream of or within, IMP PMID:10486560
- Lif (leukemia inhibitory factor): acts upstream of or within, IDA PMID:10486560
- Mag (myelin-associated glycoprotein): involved in, ISO; IEA
- Notch1 (notch 1): involved in, IDA PMID:12666205
- Prpf19 (pre-mRNA processing factor 19): involved in, ISO; IEA | acts upstream of or within, IDA PMID:16352598
- Serpine2 (serine (or cysteine) peptidase inhibitor, clade E, member 2): involved in, IEA; ISO

Further genes annotated to more specific terms (3):
- Clec16a (C-type lectin domain family 16, member A)
- Csf1r (colony stimulating factor 1 receptor)
- Ttbk1 (tau tubulin kinase 1)

GO term: positive regulation of astrocyte differentiation
Any process that activates or increases the frequency, rate or extent of astrocyte differentiation.
Identifier: GO:0048711
Synonyms: up regulation of astrocyte differentiation; up-regulation of astrocyte differentiation; upregulation of astrocyte differentiation
Parent terms: is a positive regulation of glial cell differentiation; is a regulation of astrocyte differentiation
Regulates: positively regulates astrocyte differentiation
Child terms with annotated genes: positive regulation of astrocyte activation (3)
